Disease: branchiootorenal syndrome
Species: Mus musculus
Database: Alliance of Genome Resources disease annotations
Description: A syndrome characterized by branchial arch anomalies (branchial fistulas, clefts, or cysts), hearing impairment, structural defects of the outer, middle, and inner ear, and renal abnormalities.
Identifier: DOID:14702
Synonyms: BOR syndrome; branchio-otorenal dysplasia; branchiootorenal dysplasia; BRANCHIOOTORENAL SPECTRUM DISORDERS; Branchio-Oto-Renal Syndrome; Branchio-Otorenal Syndrome
Parent terms: is a autosomal dominant disease; is a chromosomal disease; is a syndrome; is a Premature Aging; is a Multiple Abnormalities
Child terms with annotated genes: branchiootic syndrome (2); branchiootorenal syndrome 1 (1); branchiootorenal syndrome 2 (1)
Evidence codes: IEA electronic annotation; TAS traceable author statement

Associated genes (8):
- Eya1 (EYA transcriptional coactivator and phosphatase 1): implicated, TAS (Eya1<bor>) PMID:10072433; TAS (Eya1<tm1Rilm>) PMID:10471511 | implicated via orthology, IEA based on EYA1 (Hsa), eya (Dme)
- Eya2 (EYA transcriptional coactivator and phosphatase 2): implicated via orthology, IEA based on eya (Dme)
- Eya3 (EYA transcriptional coactivator and phosphatase 3): implicated via orthology, IEA based on eya (Dme)
- Eya4 (EYA transcriptional coactivator and phosphatase 4): implicated via orthology, IEA based on eya (Dme)
- Pax1 (paired box 1): implicated via orthology, IEA based on PAX1 (Hsa)
- Six1 (sine oculis-related homeobox 1): implicated via orthology, IEA based on SIX1 (Hsa) | implicated, TAS (Six1<Cwe>) PMID:19389353
- Six4 (sine oculis-related homeobox 4): implicated via orthology, IEA based on unc-39 (Cel)
- Six5 (sine oculis-related homeobox 5): implicated via orthology, IEA based on unc-39 (Cel)
